Nicotinamide phosphoribosyltransferase (NAMPT)
Therapeutic Target Database, clinical trial target

Gene: NAMPT
Synonyms: Visfatin; PreBcell colonyenhancing factor 1; PreB cellenhancing factor; Pre-B-cell colony-enhancing factor 1; Pre-B cell-enhancing factor; PBEF1; PBEF; Nampt; NAmPRTase
Class: Glycosyltransferases
EC number: EC 2.4.2.12
Function: It is the rate limiting component in the mammalian NAD biosynthesis pathway. The secreted form behaves both as a cytokine with immunomodulating properties and an adipokine with anti-diabetic properties, it has no enzymatic activity, partly because of lack of activation by ATP, which has a low level in extracellular space and plasma. Plays a role in the modulation of circadian clock function. NAMPT-dependent oscillatory production of NAD regulates oscillation of clock target gene expression by releasing the core clock component: CLOCK-ARNTL/BMAL1 heterodimer from NAD-dependent SIRT1-mediated suppression. Catalyzes the condensation of nicotinamide with 5-phosphoribosyl-1-pyrophosphate to yield nicotinamide mononucleotide, an intermediate in the biosynthesis of NAD.

Drugs by highest clinical status
Phase 2: Daporinad (inhibitor)
Phase 1/2: CHS-828 (inhibitor)
Phase 1: GMX1777 (modulator); OT-82
